Disease: atrioventricular septal defect 5
Species: Rattus norvegicus
Database: Rat Genome Database disease ontology annotations
Description: An atrioventricular septal defect that has material basis in heterozygous mutation in the GATA6 gene on chromosome 18q11.2.
Identifier: DOID:0061398
Synonyms: AVCD5; AVSD5
Parent terms: is a atrioventricular septal defect
Evidence codes: ISO sequence orthology

Genes annotated directly (1):
- Gata6 (GATA binding protein 6): ISO from OMIM; ISO from ClinVar PMID:16199547
